microRNA: hsa-miR-6866-5p
Species: Homo sapiens
Database: DIANA-TarBase v9

Targets supported by HITS-CLIP (80):
- CLVS2 (clavesin 2)
- PDPK1 (3-phosphoinositide dependent protein kinase 1)
- SCD5 (stearoyl-CoA desaturase 5)
- PCDHA13 (protocadherin alpha 13)
- PCDHA1 (protocadherin alpha 1)
- CASC3 (CASC3 exon junction complex subunit)
- BLTP1 (bridge-like lipid transfer protein family member 1)
- PEG3 (paternally expressed 3)
- ANKS1B (ankyrin repeat and sterile alpha motif domain containing 1B)
- TCEAL5 (transcription elongation factor A like 5)
- PCDHA8 (protocadherin alpha 8)
- PCDHA12 (protocadherin alpha 12)
- CLSTN3 (calsyntenin 3)
- SDE2 (spliceosome associated SDE2)
- ELOVL4 (ELOVL fatty acid elongase 4)
- ENSG00000256646
- DCTN2 (dynactin subunit 2)
- RNF214 (ring finger protein 214)
- SERTAD1 (SERTA domain containing 1)
- SNAP91 (synaptosome associated protein 91)
- PCDHA10 (protocadherin alpha 10)
- WDR44 (WD repeat domain 44)
- PCDHA4 (protocadherin alpha 4)
- PCDHA6 (protocadherin alpha 6)
- NEXMIF (neurite extension and migration factor)
- STRN (striatin)
- DLG2 (discs large MAGUK scaffold protein 2)
- RAB6B (RAB6B, member RAS oncogene family)
- BDH1 (3-hydroxybutyrate dehydrogenase 1)
- KIAA0319L (KIAA0319 like)
- TRPV2 (transient receptor potential cation channel subfamily V member 2)
- PCDHA3 (protocadherin alpha 3)
- CALY (calcyon neuron specific vesicular protein)
- ARL8A (ARF like GTPase 8A)
- DICER1 (dicer 1, ribonuclease III)
- STARD13 (StAR related lipid transfer domain containing 13)
- GUCY1A2 (guanylate cyclase 1 soluble subunit alpha 2)
- HYOU1 (hypoxia up-regulated 1)
- AQP4 (aquaporin 4)
- PCDHA5 (protocadherin alpha 5)
- SCN1A (sodium voltage-gated channel alpha subunit 1)
- PPM1G (protein phosphatase, Mg2+/Mn2+ dependent 1G)
- PRPF19 (pre-mRNA processing factor 19)
- NFYB (nuclear transcription factor Y subunit beta)
- PRICKLE1 (prickle planar cell polarity protein 1)
- TOX (thymocyte selection associated high mobility group box)
- SCAF11 (SR-related CTD associated factor 11)
- DENND5A (DENN domain containing 5A)
- ALCAM (activated leukocyte cell adhesion molecule)
- MAN1A2 (mannosidase alpha class 1A member 2)
- PCDHA11 (protocadherin alpha 11)
- PLEKHA5 (pleckstrin homology domain containing A5)
- PCDHA9 (protocadherin alpha 9)
- SMIM13 (small integral membrane protein 13)
- NXPH1 (neurexophilin 1)
- TM9SF2 (transmembrane 9 superfamily member 2)
- MAPRE2 (microtubule associated protein RP/EB family member 2)
- KLHDC1 (kelch domain containing 1)
- AP1AR (adaptor related protein complex 1 associated regulatory protein)
- ASIC4 (acid sensing ion channel subunit family member 4)
- C7orf25 (chromosome 7 open reading frame 25)
- RC3H1 (ring finger and CCCH-type domains 1)
- PCDHAC2 (protocadherin alpha subfamily C, 2)
- AKAP11 (A-kinase anchoring protein 11)
- RBM39 (RNA binding motif protein 39)
- MFSD6 (major facilitator superfamily domain containing 6)
- RGS7BP (regulator of G protein signaling 7 binding protein)
- USP22 (ubiquitin specific peptidase 22)
- ATP2B4 (ATPase plasma membrane Ca2+ transporting 4)
- SORBS1 (sorbin and SH3 domain containing 1)
- PCDHAC1 (protocadherin alpha subfamily C, 1)
- PCDHA2 (protocadherin alpha 2)
- YWHAH (tyrosine 3-monooxygenase/tryptophan 5-monooxygenase activation protein eta)
- NIPA1 (NIPA magnesium transporter 1)
- PABIR2 (PABIR family member 2)
- DCTN3 (dynactin subunit 3)
- PCDHA7 (protocadherin alpha 7)
- ATP2A2 (ATPase sarcoplasmic/endoplasmic reticulum Ca2+ transporting 2)
- UBE2J1 (ubiquitin conjugating enzyme E2 J1)
- CSRNP3 (cysteine and serine rich nuclear protein 3)
